# PMC2871634__F5

Organism: Homo sapiens
Source: Harmonizome dataset PFOCR Pathway Figure Associations 2024
Set type: pathway
Association: protein-pathway associations extracted from figures in published literature
Measurement: association by literature curation

Regulation of apoptosis (Pathway Figure Optical Character Recognition, )

Genes (9):
BID, CAD, FADD, FAS, PAK2, PAK1, TRAF2, DAXX, TRADD

Study: PMC2871634
Link: https://pfocr.wikipathways.org/figures/PMC2871634__F5.html
